Organism: Homo sapiens
Source: Gene Ontology annotations
Aspect: molecular function
Evidence codes: IEA electronic annotation; TAS traceable author statement

Genes annotated directly (3):
- NDST1 (N-deacetylase and N-sulfotransferase 1): enables, TAS; IEA
- NDST2 (N-deacetylase and N-sulfotransferase 2): enables, TAS; IEA
- NDST4 (N-deacetylase and N-sulfotransferase 4): enables, IEA

GO term: N-acetylglucosamine deacetylase activity
Catalysis of the reaction: N-acetyl-D-glucosamine + H2O = D-glucosamine + acetate.
Identifier: GO:0050119
Parent terms: is a hydrolase activity, acting on carbon-nitrogen (but not peptide) bonds, in linear amides; is a deacetylase activity
